type II interferon-mediated signaling pathway
Sus scrofa, Gene Ontology annotations

The series of molecular signals initiated by interferon-gamma binding to its receptor on the surface of a target cell, and ending with the regulation of a downstream cellular process, e.g. transcription. Interferon gamma is the only member of the type II interferon found so far.

Identifier: GO:0060333
Synonyms: gamma-interferon-mediated signaling pathway; immune interferon signaling pathway; interferon-gamma-mediated signaling pathway; interferon-gamma-mediated signalling pathway; type II IFN-mediated signaling pathway
Parent terms: is a interferon-mediated signaling pathway; part of cellular response to type II interferon
Aspect: biological process
Evidence codes: IBA biological aspect of ancestor; IEA electronic annotation; ISS sequence or structural similarity

Genes annotated directly (3):
- IFNG (interferon gamma): involved in, IBA; IEA
- STAT1 (signal transducer and activator of transcription 1): involved in, ISS; IEA
- IRF1 (interferon regulatory factor 1): involved in, ISS; IEA

Genes annotated directly: involved in, IEA (4):
- IFNGR1 (interferon gamma receptor 1)
- IFNGR2 (interferon gamma receptor 2)
- JAK1 (Janus kinase 1)
- TYK2 (tyrosine kinase 2)
